Organism: Rattus norvegicus
Source: Gene Ontology annotations
Aspect: biological process
Evidence codes: ISO sequence orthology

Genes annotated directly (2):
- Maea (macrophage erythroblast attacher, E3 ubiquitin ligase): acts upstream of or within, ISO
- Med1 (mediator complex subunit 1): acts upstream of or within, ISO

Further genes annotated to more specific terms (6):
Diaph3, Hdac6, Nemp1, Plek2, Rac1, Rac2

GO term: enucleate erythrocyte development
The process aimed at the progression of an enucleate erythrocyte over time, from initial commitment of the cell to a specific fate, to the fully functional differentiated cell.
Identifier: GO:0048822
Synonyms: enucleate RBC development; enucleate red blood cell development
Parent terms: is a erythrocyte development; part of enucleate erythrocyte differentiation
Child terms with annotated genes: enucleate erythrocyte maturation (6)
